NONHSAG053748
Homo sapiens, miEAA, NPInter mature

microRNAs (3):
hsa-miR-328-3p, hsa-miR-339-5p, hsa-miR-193b-3p
